# glucuronyl-galactosyl-proteoglycan 4-alpha-N-acetylglucosaminyltransferase activity

Organism: Xenopus laevis
Source: Gene Ontology annotations
Aspect: molecular function
Evidence codes: IEA electronic annotation

Catalysis of the reaction: 3-O-(beta-D-GlcA-(1->3)-beta-D-Gal-(1->3)-beta-D-Gal-(1->4)-beta-D-Xyl)-L-seryl-[protein] + UDP-N-acetyl-alpha-D-glucosamine = 3-O-(alpha-D-GlcNAc-(1->4)-beta-D-GlcA-(1->3)-beta-D-Gal-(1->3)-beta-D-Gal-(1->4)-beta-D-Xyl)-L-seryl-[protein] + H+ + UDP.

Genes annotated directly (3):
- extl2.L (exostosin-like glycosyltransferase 2 L homeolog): enables, IEA
- extl3.S (exostosin like glycosyltransferase 3 S homeolog): enables, IEA
- extl3.L (exostosin like glycosyltransferase 3 L homeolog): enables, IEA

Identifier: GO:0001888
Parent terms: is a acetylglucosaminyltransferase activity
